STAT6 (signal transducer and activator of transcription 6) (part 1 of 2)
Homo sapiens, TFLink, small- and large-scale evidence

Targets (3962):
AAAS, AAGAB, AAK1, AAMDC, AAR2, AARS1, AATF, ABCA6, ABCB6, ABCB9, ABCC10, ABCE1, ABCG1, ABHD11, ABHD16A, ABHD5, ABI1, ABRACL, ABRAXAS1, ABRAXAS2, ABT1, ABTB2, ACADSB, ACADVL, ACAT2,
ACER3, ACIN1, ACKR3, ACO2, ACOT8, ACOX1, ACSL3, ACSS3, ACTA2, ACTMAP, ACTR1A, ACTR1B, ACTR3, ACTR3C, ACTR8, ACYP1, ADAMTS10, ADAMTS17, ADAMTSL5, ADAP1, ADAR, ADCK1, ADCY7, ADD3, ADGRE2,
ADGRE3, ADGRF3, ADGRG2, ADISSP, ADK, ADORA2A, ADORA3, ADPGK, ADPRS, ADRA2B, ADSL, ADTRP, AEN, AFF1, AFF4, AGFG1, AGGF1, AGL, AGPAT3, AGPAT4, AGPAT5, AGTPBP1, AHCTF1, AHCYL2, AHI1,
AHNAK, AIDA, AIM2, AIMP1, AIRIM, AK4, AK9, AKAP1, AKAP11, AKAP13, AKAP3, AKAP7, AKAP8, AKR1D1, AKT1S1, AKTIP, ALAD, ALDH1A2, ALDH2, ALDH3A2, ALDH4A1, ALDH6A1, ALG1, ALG10, ALG10B,
ALG12, ALG13, ALG14, ALG2, ALG5, ALKBH3, ALKBH8, ALOX12, ALOX12B, ALOX15, ALOX5, ALOX5AP, ALPK2, ALS2, ALS2CL, AMBRA1, AMD1, AMDHD1, AMOTL2, ANAPC10, ANAPC13, ANAPC15, ANAPC16, ANAPC2, ANAPC4,
ANAPC5, ANAPC7, ANGEL1, ANGPT2, ANKFY1, ANKHD1, ANKHD1-EIF4EBP3, ANKIB1, ANKMY2, ANKRD11, ANKRD12, ANKRD13A, ANKRD13C, ANKRD13C-DT, ANKRD13D, ANKRD17, ANKRD24, ANKRD28, ANKRD34A, ANKRD37, ANKRD44, ANKRD46, ANKRD55, ANKUB1, ANO10,
ANO6, ANP32E, ANTXR2, ANXA11, ANXA2, ANXA4, ANXA6, AOAH, AP1G1, AP1G2, AP1M1, AP2A1, AP2B1, AP2M1, AP2S1, AP3B1, AP3M1, AP3M2, AP3S1, AP3S2, AP4B1, AP4E1, AP4M1, AP5M1, AP5Z1,
APBA3, APBB1, APBB3, APEX1, APH1B, APLF, APMAP, APOBR, APOL6, APOLD1, APOM, APPL2, APTX, AQP6, AQR, ARAP1, ARB2A, AREL1, ARF3, ARF6, ARFGEF2, ARFIP1, ARHGAP1, ARHGAP18, ARHGAP25,
ARHGAP26, ARHGAP30, ARHGAP31, ARHGAP4, ARHGAP45, ARHGAP9, ARHGDIB, ARHGEF2, ARHGEF37, ARHGEF40, ARHGEF7, ARHGEF9, ARID1A, ARID2, ARID3B, ARID4A, ARID4B, ARID5A, ARIH1, ARL14EP, ARL2, ARL2-SNX15, ARL2BP, ARL4A, ARL6IP1,
ARL6IP5, ARL6IP6, ARL8B, ARMC10, ARMC8, ARMC9, ARMCX5, ARMH4, ARPC3, ARPC4, ARPC4-TTLL3, ARRB1, ARRB2, ARRDC3, ARRDC4, ARSA, ARSG, ARSK, ASAH1, ASB3, ASCC1, ASCC2, ASDURF, ASF1B, ASH1L,
ASH2L, ASIC1, ASMTL, ASNSD1, ASPH, ASTE1, ASXL1, ATAD1, ATAD2, ATAD2B, ATAT1, ATE1, ATF1, ATF2, ATF4, ATF5, ATF6B, ATF7, ATF7-NPFF, ATF7IP, ATF7IP2, ATG101, ATG12, ATG16L2, ATG3,
ATM, ATOSA, ATP2B1, ATP2B4, ATP5F1B, ATP5F1C, ATP5F1D, ATP5MC1, ATP5ME, ATP5PB, ATP6V0B, ATP6V0D1, ATP6V1D, ATP6V1E1, ATP6V1G1, ATP6V1G2, ATP6V1G2-DDX39B, ATP6V1H, ATP8A1, ATR, ATRAID, ATXN1, ATXN3, ATXN7, AUTS2,
AZIN1, B2M, B3GAT3, B9D2, BABAM1, BACH1, BAD, BAG1, BAG6, BAHCC1, BAP18, BATF2, BAX, BAZ1B, BBIP1, BBS1, BBS12, BBS2, BBX, BCAS2, BCAS3, BCCIP, BCKDHB, BCL2, BCL2L1,
BCL2L11, BCL2L12, BCL2L13, BCL6, BCLAF1, BCR, BDH2, BET1, BICDL1, BIRC2, BIRC3, BIRC6, BLM, BLOC1S1, BLOC1S2, BLOC1S3, BLOC1S6, BMAL1, BMP4, BMPR1B, BNIP1, BNIP2, BOLA1, BORCS5, BORCS7,
BORCS7-ASMT, BPGM, BPTF, BRCA1, BRCA2, BRD2, BRD8, BRF1, BRIP1, BRIX1, BRMS1, BRMS1L, BROX, BRPF3, BTBD1, BTBD10, BTBD19, BTBD3, BTBD6, BTBD7, BTD, BTG1, BTN3A2, BUB1B, BUB3,
BYSL, BZW1, BZW2, C11orf42, C11orf71, C11orf98, C12orf42, C12orf57, C12orf60, C14orf119, C14orf93, C16orf54, C17orf100, C17orf75, C18orf21, C18orf32, C19orf33, C19orf38, C19orf47, C19orf48P, C1D, C1GALT1, C1GALT1C1, C1orf105, C1orf21,
C1orf74, C1QTNF6, C1RL, C20orf144, C22orf46P, C2CD2L, C2CD3, C2CD5, C2orf68, C2orf76, C2orf81, C2orf92, C3AR1, C3orf38, C3orf86P, C4orf33, C4orf36, C4orf46, C5orf24, C5orf34, C6orf120, C6orf89, C7orf25, C8orf44, C9orf72,
CA13, CAAP1, CAB39, CAB39L, CABIN1, CACNA1D, CACNA2D4, CACNB3, CACUL1, CACYBP, CALCOCO1, CALM1, CALM2, CALM3, CALML4, CAMK1, CAMK2D, CAND1, CANT1, CAPN15, CAPRIN1, CAPS2, CAPZA2, CARD8, CARF,
CARMIL1, CARS2, CASC3, CASK, CASP1, CASP10, CASP2, CASP8, CASP9, CAST, CASTOR3P, CAT, CATSPERG, CBFA2T3, CBLL1, CBLN3, CBR4, CBX3, CBX5, CBY1, CCAR1, CCAR2, CCDC124, CCDC126, CCDC134,
CCDC142, CCDC15, CCDC159, CCDC163, CCDC170, CCDC171, CCDC174, CCDC177, CCDC18, CCDC186, CCDC28A, CCDC28A-AS1, CCDC32, CCDC38, CCDC47, CCDC59, CCDC6, CCDC66, CCDC69, CCDC7, CCDC71L, CCDC77, CCDC83, CCDC85C, CCDC91,
CCDC9B, CCHCR1, CCL11, CCL17, CCL20, CCL26, CCL3, CCL5, CCNC, CCNDBP1, CCNG1, CCNH, CCNI, CCNK, CCNL1, CCNT1, CCNY, CCNYL1, CCPG1, CCR1, CCR4, CCR7, CCT5, CCT8, CD109,
CD164, CD200R1, CD209, CD226, CD247, CD2AP, CD300E, CD34, CD37, CD3D, CD4, CD40, CD44, CD53, CD55, CD69, CD70, CD72, CD82, CD96, CDC123, CDC16, CDC20, CDC23, CDC25B,
CDC26, CDC27, CDC37, CDC40, CDC42EP4, CDC42SE1, CDC42SE2, CDC50A, CDC5L, CDC6, CDCA3, CDCA7, CDCA7L, CDCP1, CDH24, CDH7, CDK11A, CDK12, CDK13, CDK19, CDK20, CDK4, CDKL2, CDKL3, CDKL5,
CDKN1A, CDKN1B, CDKN2A, CDKN2C, CDON, CEBPZOS, CELF1, CENPE, CENPH, CENPK, CENPL, CENPM, CENPN, CENPO, CENPP, CENPT, CENPU, CEP162, CEP170, CEP290, CEP350, CEP41, CEP44, CEP57, CEP57L1,
CEP70, CEP76, CEP83, CEP85, CEP85L, CEP97, CEPT1, CERS5, CES2, CETN3, CFAP206, CFAP210, CFAP70, CFAP96, CFDP1, CFL1, CFLAR, CFP, CGGBP1, CGREF1, CHAF1A, CHCHD2, CHCHD6, CHCHD7, CHCT1,
CHD2, CHD4, CHD6, CHD8, CHD9, CHEK1, CHEK2, CHERP, CHFR, CHI3L1, CHI3L2, CHIT1, CHM, CHMP2A, CHMP4A, CHMP7, CHP1, CHPF2, CHRAC1, CHRNA7, CHRNB1, CHSY3, CIAO1, CIAO2A, CIAO2B,
CIAPIN1, CIC, CIDEC, CIP2A, CIPC, CISD3, CISH, CITED2, CKAP2, CLASP1, CLCN3, CLCN6, CLCN7, CLDN4, CLDN6, CLDN7, CLEC4A, CLEC4G, CLIC1, CLIC4, CLIC5, CLINT1, CLIP1, CLK1, CLK3,
CLK4, CLN3, CLN6, CLN8, CLP1, CLPB, CLPTM1, CLPTM1L, CLPX, CLTA, CLTC, CLU, CMC2, CMPK2, CNBD2, CNGA4, CNIH3, CNN2, CNNM2, CNOT1, CNOT11, CNOT3, CNOT6, CNOT6L, CNOT8,
CNPY2, CNR1, CNTRL, CNTROB, COA1, COA4, COA6, COASY, COG8, COL1A1, COL1A2, COL20A1, COMMD1, COMMD10, COMMD6, COMMD9, COMT, COP1, COPA, COPB2, COPS2, COPS3, COPS4, COPS5, COPZ1,
COQ10B, COQ9, CORO1C, CORO7, COX11, COX14, COX17, COX18, COX4I1, COX7A2L, COX7B, COX7C, COXFA4, COXFA4L3, CPEB4, CPQ, CPSF3, CPSF4, CRADD, CRBN, CREB3L2, CREBL2, CREBRF, CRELD2, CREM,
CRIP3, CRK, CRY1, CRY2, CRYBA2, CRYBG1, CRYGN, CRYZL1, CS, CSDE1, CSE1L, CSK, CSNK1A1, CSNK1G1, CSNK2B, CSPP1, CST7, CTBS, CTDSPL2, CTH, CTNNB1, CTNND1, CTNS, CTSA, CTSB,
CTSC, CTSK, CTSZ, CTTNBP2, CTTNBP2NL, CUEDC2, CUL2, CUL3, CUL4A, CUL5, CUL7, CUTA, CWC15, CWC27, CWF19L1, CWF19L2, CXCL8, CXCR3, CYB561D1, CYB561D2, CYB5B, CYB5D1, CYBC1, CYCS, CYFIP1,
CYFIP2, CYP1B1, CYP2E1, CYP2R1, CYP51A1, CYREN, CYRIB, CYSLTR1, CYSLTR2, CYTH3, CYTIP, DAAM1, DACT3, DAGLA, DALRD3, DARS1, DAW1, DBI, DBNDD2, DBR1, DBT, DCAF10, DCAF11, DCAF12, DCAF13,
DCAF16, DCAF5, DCAF7, DCAKD, DCLRE1B, DCP1A, DCPH1, DCTN2, DCTN3, DCTN4, DCTN6, DCTPP1, DCXR, DDAH2, DDB1, DDB2, DDIAS, DDIT3, DDR1, DDRGK1, DDX17, DDX18, DDX21, DDX23, DDX25,
DDX27, DDX39B, DDX3X, DDX41, DDX42, DDX5, DDX50, DDX54, DDX59, DDX6, DEDD2, DENND4A, DENR, DEPDC1, DEPDC7, DERL1, DERL2, DESI1, DESI2, DET1, DFFA, DGCR8, DGKA, DGKD, DGKH,
DGUOK, DHDDS, DHFR2, DHODH, DHRS3, DHRS7B, DHRS9, DHTKD1, DHX15, DHX35, DHX36, DHX37, DHX8, DHX9, DIAPH1, DICER1, DIMT1, DIS3, DLD, DLEC1, DLG1, DLG2, DLG4, DLGAP5, DLX2,
DMAC2L, DMAP1, DMC1, DMGDH, DMWD, DMXL1, DNA2, DNAAF19, DNAH2, DNAH6, DNAI4, DNAJA3, DNAJB1, DNAJB11, DNAJB12, DNAJB4, DNAJB9, DNAJC10, DNAJC16, DNAJC17, DNAJC19, DNAJC2, DNAJC25, DNAJC25-GNG10, DNAJC27,
DNAJC3, DNAJC8, DNM1, DNM2, DNMT3A, DNPH1, DOCK10, DOCK4, DOCK8, DOCK9, DOHH, DOK2, DOLPP1, DOT1L, DPAGT1, DPH1, DPH5, DPH6, DPM1, DPP3, DPYSL2, DRAM2, DRC3, DRC4, DRC8,
DRG1, DRG2, DROSHA, DSE, DSTYK, DTNB, DTWD1, DTX3L, DUS2, DUSP1, DUSP10, DUSP14, DUSP16, DUSP18, DUSP2, DUSP22, DUSP23, DUSP6, DUSP7, DVL2, DXO, DYNC2I2, DYRK1A, DYRK1B, DYRK4,
DZIP3, E4F1, ECE1, ECHDC1, ECHDC3, ECT2, EDA, EDC3, EDRF1, EED, EEF1AKMT2, EEF1AKMT3, EEF1D, EEF1G, EEF2, EEPD1, EFCAB13, EFCAB5, EFEMP2, EFHB, EFHD2, EFNA1, EFNA4, EFTUD2, EGLN2,
EGLN3, EGR2, EGR3, EHD1, EHHADH, EHMT1, EI24, EID3, EIF1, EIF1B, EIF2AK3, EIF2AK4, EIF2B4, EIF2B5, EIF2D, EIF2S1, EIF2S2, EIF3B, EIF3D, EIF3F, EIF4A1, EIF4A2, EIF4B, EIF4E, EIF4E3,
EIF4ENIF1, EIF4G2, EIF5, EIF5A, EIF5A2, ELAPOR2, ELL, ELMO1, ELMOD2, ELOB, ELOC, ELOF1, EMC1, EMC10, EMC4, EMC7, EMC8, EMD, EME1, EMG1, EML2, EML6, EMSY, ENKUR, ENO3,
ENPP3, ENPP4, ENTPD6, ENY2, EP300, EPAS1, EPB41, EPB41L3, EPC1, EPCAM, EPDR1, EPHA3, EPM2AIP1, EPOR, EPRS1, EPS8L1, EPSTI1, ERAL1, ERAP1, ERBB4, ERBIN, ERCC6L2, ERG28, ERGIC2, ERH,
ERI2, ERICH1, ERICH6, ERLIN1, ERP29, ESF1, ESR1, ESS2, ESYT1, ESYT2, ETF1, ETFA, ETFBKMT, ETFDH, ETNK1, ETV3, ETV6, EVA1C, EVI2A, EVI5L, EVL, EVX1, EWSR1, EXD1, EXOC4,
EXOC5, EXOC8, EXOSC1, EXOSC2, EXOSC3, EXOSC4, EXOSC6, EXOSC9, EYA3, EZH1, EZH2, F12, F5, FAAH2, FADS1, FADS2, FAF1, FAF2, FAM107B, FAM117A, FAM133B, FAM135A, FAM151B, FAM156A, FAM161A,
FAM184A, FAM187A, FAM193B, FAM199X, FAM216A, FAM219B, FAM222A, FAM227A, FAM227B, FAM228B, FAM234A, FAM241B, FAM47E, FAM53C, FAM76A, FAM76B, FAM81A, FANCA, FANCG, FANCI, FARS2, FARSA, FAS, FASTKD1, FASTKD2,
FASTKD4, FAXDC2, FBF1, FBRS, FBXL13, FBXL14, FBXL15, FBXL19, FBXL5, FBXL6, FBXL9P, FBXO22, FBXO24, FBXO3, FBXO33, FBXO34, FBXO36, FBXO38, FBXO43, FBXO46, FBXO47, FBXO5, FBXO8, FBXO9, FBXW7,
FBXW8, FCAR, FCER2, FCF1, FCGR2A, FCHO1, FCHO2, FCHSD2, FCMR, FCRLB, FDFT1, FDPS, FDX1, FDX2, FDXR, FEM1A, FEN1, FFAR3, FGD6, FGFR1OP2, FGFR2, FGL2, FIG4, FIRRM, FIS1,
FKBP11, FKBP15, FKBP1A, FKBP2, FLAD1, FLCN, FLI1, FLNB, FLOT1, FLT3LG, FMC1, FMN1, FMO4, FMO5, FNDC3A, FNIP1, FNTB, FOS, FOSB, FOSL1, FOSL2, FOXM1, FOXN2, FOXP1, FOXP2,
FOXRED1, FRAT1, FRG1, FRMD4A, FRYL, FSAF1, FSIP1, FSTL1, FTO, FTSJ1, FTSJ3, FUBP1, FUS, FUT6, FUZ, FXYD5, FXYD7, FYN, FZD3, G3BP2, GAA, GABARAP, GABARAPL1, GABBR1, GABPB2,
GABRG3, GAD1, GADD45B, GALK2, GALNS, GALNT14, GALT, GANC, GAREM1, GARIN5A, GARNL3, GART, GAS7, GATAD2A, GATB, GBA1, GBF1, GCA, GCDH, GCFC2, GCHFR, GCN1, GCNT3, GDA, GDF15,
GDF9, GDI2, GEMIN2, GEMIN6, GEMIN7, GET4, GFM1, GFM2, GGA1, GGA3, GGCT, GGCX, GGPS1, GID8, GIGYF2, GIMAP1, GIMAP1-GIMAP5, GIMAP4, GIMAP5, GIN1, GINS4, GIPC2, GK, GLA, GLCCI1,
GLCE, GLG1, GLMN, GLRX, GLRX5, GLS, GLYCTK, GLYR1, GM2A, GMFB, GMFG, GMPPA, GMPR2, GNA12, GNA13, GNAI3, GNAS, GNB2, GNG2, GNL1, GNL3L, GNS, GOLGA7, GOLGB1, GOLIM4,
GOLM2, GON7, GORASP2, GOSR1, GOSR2, GOT1L1, GPAM, GPANK1, GPATCH3, GPBP1, GPBP1L1, GPN3, GPR132, GPR137, GPR137C, GPR141, GPR150, GPR171, GPR19, GPRASP3, GPRC5A, GPRC5C, GPX5, GPX6, GRAMD1A,
GRAMD2B, GRAMD4, GRAP2, GRB10, GRB2, GRHPR, GRK2, GRK4, GRK6, GRSF1, GRWD1, GSK3A, GSN, GSTCD, GSTO2, GTF2B, GTF2E1, GTF2F1, GTF2H1, GTF2H5, GTF3C3, GTF3C6, GTPBP1, GTPBP10, GTPBP3,
GTPBP4, GTPBP8, GTSE1, GZF1, GZMA, H1-5, H2AC11, H2AC20, H2AC21, H2AC25, H2AC6, H2AC7, H2AZ1, H2AZ2, H2BC12, H2BC17, H2BC21, H2BC26, H2BC4, H2BC5, H3-3A, H3C1, H4C1, HACL1, HAPSTR1,
HAT1, HAUS8, HAX1, HBP1, HBS1L, HCFC1, HDAC1, HDAC2, HDAC6, HDAC7, HDGFL2, HEATR1, HECA, HECTD1, HECTD2, HECW2, HELB, HELLS, HELQ, HEMK2, HEPH, HERC1, HERC3, HERC5, HES1,
HEXA, HEXIM1, HEXIM2, HEY2, HIBADH, HIF1AN, HIGD2A, HIKESHI, HILPDA, HINFP, HINT2, HIPK1, HIRA, HIRIP3, HIVEP1, HJURP, HK3, HLA-A, HLA-DMA, HMBOX1, HMG20A, HMGB1, HMGCR, HMGCS1, HMGN1,
HMGXB3, HMOX2, HNMT, HNRNPA1, HNRNPA2B1, HNRNPC, HNRNPD, HNRNPDL, HNRNPF, HNRNPH2, HNRNPH3, HNRNPK, HNRNPM, HNRNPU, HNRNPUL1, HOMER2, HOOK2, HOXA10, HOXA13, HOXA4, HOXA6, HOXA7, HOXA9, HOXB3, HPS3,
HPS5, HS3ST3B1, HSBP1, HSCB, HSD11B1L, HSD17B14, HSD3B2, HSF2, HSP90AA1, HSP90AB1, HSPA1A, HSPA1B, HSPA4, HSPA4L, HSPA5, HSPA9, HSPB6, HSPBAP1, HSPD1, HSPE1, HSPE1-MOB4, HTATIP2, HTATSF1, HUWE1, HVCN1,
HYAL2, HYAL3, HYCC2, IARS1, ICAM1, ICAM2, ICAM5, ICE1, ICE2, ICOS, ID1, ID2, ID3, ID4, IDH1, IDH3B, IDH3G, IFI16, IFI6, IFIH1, IFIT5, IFNGR2, IFRD1, IFRD2, IFT122,
IFT172, IFT46, IFT52, IFT80, IGF1R, IGF2BP3, IGFBP5, IGFBP6, IGFL2, IGFLR1, IGHV1-18, IGLV1-36, IK, IKBKE, IKZF4, IKZF5, IL13, IL16, IL17RC, IL17RE, IL1B, IL1R1, IL1RN, IL23A, IL2RG,
IL38, IL4, IL4I1, IL5, IL6ST, IL7R, ILF2, ILF3, ILRUN, IMMP2L, IMP3, IMPDH1, IMPDH2, ING4, INKA2, INO80, INO80B, INO80D, INO80E, INPP4B, INPP5D, INPPL1, INTS10, INTS12, INTS13,
INTS14, INTS5, INTS6, INTS6L, INTS9, IP6K1, IP6K2, IPCEF1, IPO11, IPO4, IQCC, IQGAP2, IRAG2, IRAK3, IREB2, IRF1, IRF2, IRF2BP2, IRF3, IRF4, IRF9, IRGQ, ISG20, IST1, ITGA2B,
ITGA5, ITGA7, ITGAL, ITGB1BP1, ITGB2, ITGB7, ITGB8, ITPKB, ITPRIP, IVNS1ABP, JADE1, JAK3, JAZF1, JMJD1C, JMJD6, JSRP1, KANSL1, KANSL1L, KANSL2, KAT5, KAT7, KATNBL1, KBTBD4, KBTBD8, KCMF1,
KCNA2, KCNE1, KCNIP4, KCNJ10, KCNJ5, KCNQ2, KCNT2, KCTD13, KCTD15, KCTD17, KCTD5, KDM1A, KDM1B, KDM2A, KDM3A, KDM4A, KDM4C, KDM4D, KDM6B, KDM8, KHSRP, KIAA0040, KIAA0319, KIAA0319L, KIAA0513,
KIAA0586, KIAA0753, KIAA1191, KIAA1671, KICS2, KIF15, KIF18B, KIF20A, KIF22, KIF27, KIF3B, KIF9, KIN, KLC1, KLC2, KLF5, KLF6, KLHDC1, KLHDC10, KLHDC2, KLHDC4, KLHDC9, KLHL12, KLHL18, KLHL20,
KLHL23, KLHL24, KLHL25, KLHL3, KLHL32, KLHL5, KLHL6, KMT2A, KMT2D, KNL1, KNTC1, KPNA2, KPNA4, KPNA6, KPTN, KRAS, KRR1, KRT15, KRTAP12-3, KRTCAP2, KSR2, KTI12, KYAT3, KYNU, L2HGDH,
LACTB, LAIR1, LAMA2, LAMP1, LAMTOR1, LAMTOR3, LAPTM4A, LAPTM5, LARP1, LARP4, LARP7, LARS2, LATS1, LAX1, LCK, LCMT2, LCP2, LDHA, LDLRAD3, LDLRAD4, LDLRAP1, LEF1, LEKR1, LEMD1, LEMD3,
LETMD1, LGALSL, LGI4, LGMN, LGR5, LHFPL2, LIAS, LIFR, LILRB2, LIMD2, LIMS1, LIN37, LIN52, LIN54, LIN7C, LINC02914, LINS1, LIPG, LIPT1, LMAN2, LMAN2L, LMLN, LMNB1, LMNTD2, LNP1,
LNPEP, LNPK, LNX2, LPCAT3, LPGAT1, LPIN2, LPIN3, LPXN, LRATD2, LRBA, LRCH4, LRFN2, LRG1, LRP2BP, LRP3, LRPPRC, LRR1, LRRC27, LRRC28, LRRC34, LRRC46, LRRC58, LRRC61, LRRC7, LRRC73,
LRRC8D, LRRN3, LRWD1, LSM8, LSP1, LTAP1, LTB, LTBP4, LTBR, LTO1, LUC7L2, LY6E, LY9, LYAR, LYN, LYPD5, LYPLA1, LYPLAL1, LYRM2, LYRM4, LYRM7, LYSMD1, LZTFL1, LZTS2, MACF1,
MAD1L1, MAEA, MAF1, MAGEF1, MAGOHB, MAIP1, MAK, MAML2, MAN1B1, MAN2C1, MANSC1, MAP1A, MAP2K1, MAP2K2, MAP2K3, MAP2K6, MAP3K1, MAP3K12, MAP3K14, MAP3K20, MAP3K3, MAP3K4, MAP3K7, MAP4K4, MAPDA,
MAPK11, MAPK14, MAPK6, MAPKAP1, MAPKAPK3, MAPKAPK5, MAPRE2, MARCHF6, MARCHF8, MARCHF9, MARF1, MARK3, MARK4, MARS1, MAST4, MASTL, MAT2B, MATN1, MAU2, MAX, MAZ, MB21D2, MBD4, MBD5, MBD6,
MBLAC2, MBNL1, MBTD1, MBTPS1, MCCC1, MCCC2, MCL1, MCM10, MCM4, MCM6, MCM7, MCM8, MCMBP, MCOLN1, MCPH1, MCRS1, MCU, MCUR1, MDC1, MDH1, MDH1B, MDH2, MDM2, MDN1, ME2,
MEAK7, MECP2, MED1, MED13, MED14, MED15, MED18, MED20, MED22, MED23, MED24, MED28, MED31, MED4, MED8, MEGF9, MEIS2, MEPCE, MEST, METAP2, METTL14, METTL16, METTL17, METTL18, METTL23,
METTL25, METTL2B, METTL3, METTL9, MEX3B, MFF, MFGE8, MFNG, MFSD1, MFSD11, MFSD6, MGAT1, MGRN1, MGST3, MICB, MICOS13, MICU1, MICU2, MIEF2, MIER3, MIGA2, MINDY1, MINPP1, MIPOL1, MIS12,
MIS18A, MITD1, MITF, MKLN1, MLH1, MMACHC, MMADHC, MMS22L, MNT, MOB3A, MOB4, MOBP, MON2, MORF4L1, MORF4L2, MORN1, MOV10, MPC1, MPC2, MPHOSPH9, MPI, MPND, MPP7, MPV17L2, MRFAP1,
MRPL1, MRPL10, MRPL18, MRPL19, MRPL20, MRPL21, MRPL24, MRPL27, MRPL30, MRPL32, MRPL33, MRPL34, MRPL36, MRPL4, MRPL40, MRPL44, MRPL48, MRPL54, MRPL55, MRPL57, MRPS12, MRPS14, MRPS16, MRPS18B, MRPS18C,
MRPS21, MRPS22, MRPS23, MRPS24, MRPS25, MRPS28, MRPS30, MRPS31, MRPS7, MRS2, MRTFA, MRTO4, MSANTD2, MSH6, MSL2, MSMO1, MT-ATP6, MT-CO1, MT-CO2, MT-CO3, MT-CYB, MT-ND1, MT-ND2, MT-ND5, MT-ND6
